Organism: Homo sapiens
Source: ChEA3 tissue library, liver
Content: genes co-expressed with the factor in samples of this tissue

Co-expressed genes (300):
MED23, PCF11, ZNF17, ZNF35, RIC1, STRN, MAP3K4, SCAF8, SMARCAD1, USP9X, NKAPD1, ATAD2B, PBRM1, RAD17, VPS13A, PIKFYVE, RMP64, DDX6, ZNF45, ZNF776, WRN, CLASP2, KIDINS220, PTAR1, RBM12B,
SMARCA5, SETD2, BCLAF1, DIS3, TASOR2, SENP6, MFN1, UBR1, NUP133, ZNF417, RELCH, KRIT1, EXOC5, USP25, ACAP2, POT1, CEP295, ZNF805, ZMYM4, ZSCAN12, ZFP30, ZZZ3, ZNF772, LEMD3, RNGTT,
PPP4R2, PAXBP1, OSBPL8, ALKBH8, DMXL1, ZNF644, NUP107, DYRK1A, STAG1, SP3, RANBP2, ALS2, ZNF227, FAM199X, ZNF845, MIER3, KDM3B, CEBPZ, WDR48, BIRC6, ZNF221, BRAF, ZNF418, PIK3C3, GTF3C3,
ZNF569, TRPM7, ZNF225, STXBP5, FEM1B, HAUS6, GTF2A1, ZNF304, LATS1, TTBK2, MED13L, IREB2, VIRMA, U2SURP, TOP2B, SMCHD1, CAPN7, SOCS4, KIAA1143, MKLN1, RSBN1, ZNF510, BBS9, RPS6KB1, PPIP5K2,
ZNF416, CEP97, WDFY3, MTX3, ZDHHC17, TTC21B, MFAP3, TASOR, TRIP12, ZNF621, THRAP3, ATG14, UBR5, RANBP6, HBS1L, XPO4, CEP192, RIF1, QKI, RBAK, PHF6, HEATR1, WDR11, ATR, MYO9A,
UBN2, PPWD1, WAPL, PHF3, RLF, PPP6R3, OBI1, ZKSCAN2, ZNF12, FANCM, CAND1, ZNF678, MYSM1, SASS6, ZNF256, NAA25, MATR3, USP45, DPY19L3, DNAJC13, ZNF549, USP24, ZBTB39, ATM, ZNF518B,
RBM26, KIAA0586, FUBP1, MIB1, PIGN, VPS50, CDV3, SETX, SPAG9, ARK2N, CDC27, TENT2, ATP7A, SF3B1, ZNF852, MCM9, PICALM, USP48, OGA, KBTBD8, ATP2B1, CCNT1, FAM13B, TNKS2, HFM1,
FAR1, RNF169, ZNF551, ELOCP19, MAK16, ZNF146, EPG5, AFF1, PRR14L, APC, HIPK1, ZNF277, TPP2, ZNF137P, CTDSPL2, MTREX, UBE4A, USP47, TPR, ERBIN, SPAST, ZBTB11, HACE1, USP34, GAPVD1,
GPATCH2L, RAB11FIP2, ZNF326, TM9SF3, UBE2CP1, CEP350, TMED8, MCPH1, SECISBP2L, ZNF460, FBXO11, FNIP1, WNK3, TMEM161B, MDN1, NSD3, DHX57, ATP6V0A2, ZFYVE26, RALGAPB, HECTD1, AKAP11, TMF1, CEP120, BRWD1,
SLC30A6, MIOS, AP4E1, NCBP3, UBR2, WDR82, CPSF2, BACH1, ZNF451, ZNF780A, LTN1, MORC3, BTRC, RAPGEF2, NPAT, MLH1, RYK, OXSR1, CRYZP1, RICTOR, ZNF543, DDX20, G2E3, UHRF2, ZNF175,
ASCC3, ZNF658, BTAF1, KIAA0232, LRBA, NAA15, TAF1, SMC5, RAB3GAP2, HLTF, ZNF730, ZMYM1, DNAJC27, RABEP1, RPS6KC1, ATP11B, YLPM1, FBXO30, JAK2, PKN2, ZNF548, ZNF841, PPP4R3A, LNPEP, DNAJB14,
ARHGAP5, RPL7AP10, CREB1, LNPK, EML5, HMGB3P14, ZNF649, MAP3K1, PLCG2, RB1, ZNF286A, TRAPPC11, KLHL9, CHD8, RBM15, SNX13, DPY19L4, CLTC, TCF12, KDM4C, BLTP1, CSDE1, EPS15, GAB1, XPO1

Transcription factor: ZNF197 (zinc finger protein 197)
